# Allan-Herndon-Dudley syndrome

Organism: Homo sapiens
Source: Enrichr library Jensen DISEASES
Set type: genes associated with a disease
Resource: http://diseases.jensenlab.org/

Genes (10):
ZMYM3, DACH2, THRSP, ZNF711, SLCO1C1, SLC7A8, LHX1, SLC16A2, SLC16A10, MPP3
